Disease: Aganglionosis, Colonic
Species: Homo sapiens
Database: DisGeNET, curated associations
UMLS: C0085758
Class: Congenital Abnormality

Associated genes (15):
- EDNRB (endothelin receptor type B): score 0.65; CTD, GENOMICS_ENGLAND; 2 papers
- EDN3 (endothelin 3): score 0.52; CTD, GENOMICS_ENGLAND; 5 papers
- RET (ret proto-oncogene): score 0.40; CTD; 2 papers
- BMI1 (BMI1 proto-oncogene, polycomb ring finger): score 0.30; CTD; 1 papers
- ECE1 (endothelin converting enzyme 1): score 0.30; CTD; 1 papers
- GDNF (glial cell derived neurotrophic factor): score 0.30; CTD; 2 papers
- NRG1 (neuregulin 1): score 0.30; CTD; 1 papers
- CAVIN2 (caveolae associated protein 2): score 0.30; CTD; 1 papers
- UTP25 (UTP25 small subunit processome component): score 0.30; CTD; 1 papers
- AFAP1-AS1 (AFAP1 antisense RNA 1): score 0.30; CTD; 1 papers
- MIR128-1 (microRNA 128-1): score 0.30; CTD; 1 papers
- MIR195 (microRNA 195): score 0.30; CTD; 1 papers
- MIR206 (microRNA 206): score 0.30; CTD; 1 papers
- MIR218-1 (microRNA 218-1): score 0.30; CTD; 1 papers
- LCT-AS1 (LCT antisense RNA 1): score 0.30; CTD; 1 papers
